GO term: CCR4-NOT complex
Species: Sus scrofa
Database: Gene Ontology annotations
Description: The Ccr4-Not complex is an eukaryotically conserved deadenylase that can initiate cytoplasmic mRNA decay, and reduce translation by releasing poly(A)-binding protein (Pab1/PABPC1). Ccr4-Not contains seven core subunits, including two poly(A)-specific exonucleases, Ccr4/CNOT6/CNOT6L and Caf1/Pop2/CNOT7/CNOT8.
Identifier: GO:0030014
Parent terms: is a intracellular protein-containing complex
Child terms with annotated genes: CCR4-NOT core complex (4)
Aspect: cellular component
Evidence codes: IBA biological aspect of ancestor; IEA electronic annotation

Genes annotated directly (4):
- CNOT11 (CCR4-NOT transcription complex subunit 11): part of, IEA; IBA
- CNOT10 (CCR4-NOT transcription complex subunit 10): part of, IEA; IBA
- CNOT6 (CCR4-NOT transcription complex subunit 6): part of, IBA; IEA
- CNOT4 (CCR4-NOT transcription complex subunit 4): colocalizes with, IEA | part of, IEA

Genes annotated directly: part of, IEA (6):
- CNOT1 (CCR4-NOT transcription complex subunit 1)
- CNOT3 (CCR4-NOT transcription complex subunit 3)
- CNOT7 (CCR4-NOT transcription complex subunit 7)
- CNOT8 (CCR4-NOT transcription complex subunit 8)
- CNOT9 (CCR4-NOT transcription complex subunit 9)
- CPEB3 (cytoplasmic polyadenylation element binding protein 3)

Further genes annotated to more specific terms (1):
CNOT2
